# SC-1

Organism: Homo sapiens
Source: Harmonizome dataset Sanger Dependency Map Cancer Cell Line Proteomics
Set type: cell line
Association: gene-cell line associations by differential expression of genes across cell lines
Measurement: protein expression by mass spectrometry

cell line derived from B-Cell Non-Hodgkin's Lymphoma Metastasis (Cell Model Passports, SIDM00400)

Higher abundance (99):
- BCL7A (BAF chromatin remodeling complex subunit BCL7A)
- BCR (BCR activator of RhoGEF and GTPase)
- BRINP2 (BMP/retinoic acid inducible neural specific 2)
- BUD31 (BUD31 spliceosome associated protein)
- C1orf52 (chromosome 1 open reading frame 52)
- CAMK2D (calcium/calmodulin dependent protein kinase II delta)
- CAMKV (CaM kinase like vesicle associated)
- CETN2 (centrin 2)
- CGNL1 (cingulin like 1)
- CRIPT (CXXC repeat containing interactor of PDZ3 domain)
- CSK (C-terminal Src kinase)
- CTCF (CCCTC-binding factor)
- DCK (deoxycytidine kinase)
- DIS3 (DIS3 exosome endoribonuclease and 3'-5' exoribonuclease)
- DNAJC2 (DnaJ heat shock protein family (Hsp40) member C2)
- DUT (deoxyuridine triphosphatase)
- EEF1E1 (eukaryotic translation elongation factor 1 epsilon 1)
- EHD1 (EH domain containing 1)
- EHD3 (EH domain containing 3)
- ELF1 (E74 like ETS transcription factor 1)
- EML3 (EMAP like 3)
- EXOC6B (exocyst complex component 6B)
- EXOSC1 (exosome component 1)
- EXOSC3 (exosome component 3)
- EXOSC5 (exosome component 5)
- EZR (ezrin)
- FBXL18 (F-box and leucine rich repeat protein 18)
- FKBP5 (FKBP prolyl isomerase 5)
- GRHPR (glyoxylate and hydroxypyruvate reductase)
- GTF2I (general transcription factor IIi)
- HNRNPA1 (heterogeneous nuclear ribonucleoprotein A1)
- HSBP1 (heat shock factor binding protein 1)
- INCENP (inner centromere protein)
- ITGB5 (integrin subunit beta 5)
- KCP (kielin cysteine rich BMP regulator)
- LAMA1 (laminin subunit alpha 1)
- LBR (lamin B receptor)
- LIG1 (DNA ligase 1)
- LOC105371474
- LRRK1 (leucine rich repeat kinase 1)
- LSM7 (LSM7 homolog, U6 small nuclear RNA and mRNA degradation associated)
- LYPLA1 (lysophospholipase 1)
- MAPT (microtubule associated protein tau)
- MCM2 (minichromosome maintenance complex component 2)
- MCM3 (minichromosome maintenance complex component 3)
- MCM4 (minichromosome maintenance complex component 4)
- MCM5 (minichromosome maintenance complex component 5)
- MCM6 (minichromosome maintenance complex component 6)
- MDP1 (magnesium dependent phosphatase 1)
- MRPS6 (mitochondrial ribosomal protein S6)
- MSH2 (mutS homolog 2)
- NCAPD2 (non-SMC condensin I complex subunit D2)
- NCAPG (non-SMC condensin I complex subunit G)
- NCAPH (non-SMC condensin I complex subunit H)
- NFKBIE (NFKB inhibitor epsilon)
- NIBAN2 (niban apoptosis regulator 2)
- NIF3L1 (NGG1 interacting factor 3 like 1)
- NTF3 (neurotrophin 3)
- OSGEP (O-sialoglycoprotein endopeptidase)
- PARP1 (poly(ADP-ribose) polymerase 1)
- PCYT1B (phosphate cytidylyltransferase 1B, choline)
- PDCD4 (programmed cell death 4)
- PFAS (phosphoribosylformylglycinamidine synthase)
- PHGDH (phosphoglycerate dehydrogenase)
- PLEKHA2 (pleckstrin homology domain containing A2)
- POLA2 (DNA polymerase alpha 2, accessory subunit)
- POLD2 (DNA polymerase delta 2, accessory subunit)
- POU2F1 (POU class 2 homeobox 1)
- PPIL3 (peptidylprolyl isomerase like 3)
- PPM1A (protein phosphatase, Mg2+/Mn2+ dependent 1A)
- PSPH (phosphoserine phosphatase)
- RBM33 (RNA binding motif protein 33)
- RCC2 (regulator of chromosome condensation 2)
- REL (REL proto-oncogene, NF-kB subunit)
- RFC1 (replication factor C subunit 1)
- RFC2 (replication factor C subunit 2)
- RFC3 (replication factor C subunit 3)
- RNASEH2A (ribonuclease H2 subunit A)
- RNASEH2C (ribonuclease H2 subunit C)
- RNF126 (ring finger protein 126)
- SBDS (SBDS ribosome maturation factor)
- SNU13 (small nuclear ribonucleoprotein 13)
- SWAP70 (switching B cell complex subunit SWAP70)
- TBL1XR1 (TBL1X/Y related 1)
- TCEA1 (transcription elongation factor A1)
- TCERG1 (transcription elongation regulator 1)
- TES (testin LIM domain protein)
- TJP1 (tight junction protein 1)
- TMEM98 (transmembrane protein 98)
- TOP1 (DNA topoisomerase I)
- TPD52 (tumor protein D52)
- TSN (translin)
- UBR5 (ubiquitin protein ligase E3 component n-recognin 5)
- URB2 (URB2 ribosome biogenesis homolog)
- USP29 (ubiquitin specific peptidase 29)
- VPS4B (vacuolar protein sorting 4 homolog B)
- WDHD1 (WD repeat and HMG-box DNA binding protein 1)
- ZHX2 (zinc fingers and homeoboxes 2)
- ZNF706 (zinc finger protein 706)

Lower abundance (100):
- ALMS1 (ALMS1 centrosome and basal body associated protein)
- ARFGAP3 (ARF GTPase activating protein 3)
- ATAD1 (ATPase family AAA domain containing 1)
- ATL3 (atlastin GTPase 3)
- ATP2B1 (ATPase plasma membrane Ca2+ transporting 1)
- AUP1 (AUP1 lipid droplet regulating VLDL assembly factor)
- BCAP31 (B cell receptor associated protein 31)
- C15orf62 (chromosome 15 open reading frame 62)
- CALR (calreticulin)
- CANX (calnexin)
- CAPN2 (calpain 2)
- CD151 (CD151 molecule (Raph blood group))
- CDK5RAP1 (CDK5RAP1 mitochondrial tRNA methylthiotransferase)
- CISD1 (CDGSH iron sulfur domain 1)
- CKAP4 (cytoskeleton associated protein 4)
- CSNK2A2 (casein kinase 2 alpha 2)
- DCTN5 (dynactin subunit 5)
- DDOST (dolichyl-diphosphooligosaccharide--protein glycosyltransferase non-catalytic subunit)
- DHX34 (DExH-box helicase 34)
- DNAJB11 (DnaJ heat shock protein family (Hsp40) member B11)
- DNAJB14 (DnaJ heat shock protein family (Hsp40) member B14)
- DNAJC13 (DnaJ heat shock protein family (Hsp40) member C13)
- DST (dystonin)
- EARS2 (glutamyl-tRNA synthetase 2, mitochondrial)
- EPB41L2 (erythrocyte membrane protein band 4.1 like 2)
- FAM117B (family with sequence similarity 117 member B)
- FAM120C (family with sequence similarity 120 member C)
- FAM50A (family with sequence similarity 50 member A)
- FBLL1 (fibrillarin like rRNA 2'-O-methyltransferase 1)
- GLB1 (galactosidase beta 1)
- GOLGA5 (golgin A5)
- HSP90B1 (heat shock protein 90 beta family member 1)
- HSPA5 (heat shock protein family A (Hsp70) member 5)
- HTT (huntingtin)
- IGF2R (insulin like growth factor 2 receptor)
- INO80B (INO80 complex subunit B)
- KANK1 (KN motif and ankyrin repeat domains 1)
- KCTD15 (potassium channel tetramerization domain containing 15)
- KTN1 (kinectin 1)
- LAMP1 (lysosome associated membrane protein 1)
- LAMP2 (lysosome associated membrane protein 2)
- LGALS3 (galectin 3)
- LIMA1 (LIM domain and actin binding 1)
- LIMS1 (LIM zinc finger domain containing 1)
- MED15 (mediator complex subunit 15)
- MFN2 (mitofusin 2)
- MIA2 (MIA SH3 domain ER export factor 2)
- MINPP1 (multiple inositol-polyphosphate phosphatase 1)
- MLEC (malectin)
- MLF2 (myeloid leukemia factor 2)
- MYO1C (myosin IC)
- NCSTN (nicastrin)
- NENF (neudesin neurotrophic factor)
- NHERF2 (NHERF family PDZ scaffold protein 2)
- NPTN (neuroplastin)
- NSUN4 (NOP2/Sun RNA methyltransferase 4)
- NT5C3A (5'-nucleotidase, cytosolic IIIA)
- NUCB1 (nucleobindin 1)
- P4HB (prolyl 4-hydroxylase subunit beta)
- PEX1 (peroxisomal biogenesis factor 1)
- PHF14 (PHD finger protein 14)
- PIGS (phosphatidylinositol glycan anchor biosynthesis class S)
- PLP2 (proteolipid protein 2)
- PON2 (paraoxonase 2)
- PRC1 (protein regulator of cytokinesis 1)
- PTS (6-pyruvoyltetrahydropterin synthase)
- PTTG1IP (PTTG1 interacting protein)
- RAB5B (RAB5B, member RAS oncogene family)
- RAB5C (RAB5C, member RAS oncogene family)
- RABL3 (RAB, member of RAS oncogene family like 3)
- RCN1 (reticulocalbin 1)
- RCN2 (reticulocalbin 2)
- RCOR2 (REST corepressor 2)
- RNF14 (ring finger protein 14)
- RPN1 (ribophorin I)
- RRBP1 (ribosome binding protein 1)
- RREB1 (ras responsive element binding protein 1)
- SCAMP4 (secretory carrier membrane protein 4)
- SEC61B (SEC61 translocon subunit beta)
- SKI (SKI proto-oncogene)
- SLC25A46 (solute carrier family 25 member 46)
- SMPD4 (sphingomyelin phosphodiesterase 4)
- SORBS3 (sorbin and SH3 domain containing 3)
- SPRYD4 (SPRY domain containing 4)
- SPTAN1 (spectrin alpha, non-erythrocytic 1)
- SPTBN1 (spectrin beta, non-erythrocytic 1)
- SPTLC1 (serine palmitoyltransferase long chain base subunit 1)
- TEX264 (testis expressed 264, ER-phagy receptor)
- TGOLN2 (trans-golgi network protein 2)
- THTPA (thiamine triphosphatase)
- TMEM106B (transmembrane protein 106B)
- TMEM43 (transmembrane protein 43)
- TOMM7 (translocase of outer mitochondrial membrane 7)
- TOR1AIP1 (torsin 1A interacting protein 1)
- TOR1AIP2 (torsin 1A interacting protein 2)
- TSPYL1 (TSPY like 1)
- TXNDC12 (thioredoxin domain containing 12)
- VDAC3 (voltage dependent anion channel 3)
- YBX3 (Y-box binding protein 3)
- ZGPAT (zinc finger CCCH-type and G-patch domain containing)

Link: https://cellmodelpassports.sanger.ac.uk/passports/SIDM00400
